Relations of Homo sapiens CD5L in curated interaction databases, through Pathway Commons

CD5L interacts with CD40LG (HPRD) [PMID 11981870].